phloem nitrate loading
Arabidopsis thaliana, Gene Ontology annotations

The process of loading nitrate into the sieve tube or companion cell of the phloem for long distance transport from source to sink.

Identifier: GO:0090408
Parent terms: is a nitrate transmembrane transport; is a phloem loading
Aspect: biological process
Evidence codes: IMP mutant phenotype

Genes annotated directly (1):
- NRT1.9 (Major facilitator superfamily protein): acts upstream of or within, IMP PMID:21571952
